Disease: chromosome 16p11.2 deletion syndrome, 220-kb
Species: Drosophila melanogaster
Database: Alliance of Genome Resources disease annotations
Description: A chromosomal deletion syndrome that is characterized by developmental delay, mild intellectual disability and autism spectrum disorder and that has material basis in a partial deletion of the short arm of chromosome 16, specifically a deletion of a 220-kb region on chromosome 16p11.2 (chr16:28.73-28.95 Mb) encompassing approximately 9 genes, including the SH2B1 gene.
Identifier: DOID:0060398
Synonyms: chromosome 16p11.2 deletion syndrome; distal 16p11.2 microdeletion syndrome
Parent terms: is a chromosomal deletion syndrome

Associated genes (1):
- Lnk (Lnk): implicated, CEA (P{KK105731}unspecified) PMID:32579612
